Organism: Homo sapiens
Source: Human Phenotype Ontology gene annotations

Genes with this phenotype in their diseases (5):
- AGPAT2 (1-acylglycerol-3-phosphate O-acyltransferase 2): congenital generalized lipodystrophy type 1 (OMIM:608594)
- BSCL2 (BSCL2 lipid droplet biogenesis associated, seipin): congenital generalized lipodystrophy type 2 (OMIM:269700)
- HYMAI (hydatidiform mole associated and imprinted): Paternal uniparental disomy of chromosome 6 syndrome (ORPHA:96191, very frequent)
- INSR (insulin receptor): Donohue syndrome (ORPHA:508, frequent); Donohue syndrome (OMIM:246200, 1/1)
- PLAGL1 (PLAG1 like zinc finger 1): Paternal uniparental disomy of chromosome 6 syndrome (ORPHA:96191, very frequent)

Further genes annotated to more specific terms (3):
- LMNA (lamin A/C)
- ESCO2 (establishment of sister chromatid cohesion N-acetyltransferase 2)
- KAT6B (lysine acetyltransferase 6B)

Phenotype: Labial hypertrophy
Identifier: HP:0000065
Synonyms: Enlarged vaginal lips; Enlargement of the labia; Enlargement of the vaginal lips
Parent terms: is a Abnormal labia morphology
Child terms with annotated genes: Enlarged labia minora (2); Labial pseudohypertrophy (1)
